GO term: sodium channel activity
Species: Rattus norvegicus
Database: Gene Ontology annotations
Description: Enables the energy-independent facilitated diffusion of a sodium ion through a transmembrane aqueous pore or channel.
Identifier: GO:0005272
Parent terms: is a monoatomic cation channel activity; is a sodium ion transmembrane transporter activity
Child terms with annotated genes: voltage-gated sodium channel activity (23); ligand-gated sodium channel activity (17); bile acid-gated sodium channel activity (1)
Aspect: molecular function
Evidence codes: IBA biological aspect of ancestor; IDA direct assay; IEA electronic annotation; ISO sequence orthology; ISS sequence or structural similarity; TAS traceable author statement

Genes annotated directly (8):
- Kcnk1 (potassium two pore domain channel subfamily K member 1): enables, IDA PMID:22948150; ISS; IEA; ISO
- Mcoln1 (mucolipin TRP cation channel 1): enables, ISO
- P2rx7 (purinergic receptor P2X 7): enables, ISO
- Pkd2l1 (polycystin 2 like 1, transient receptor potential cation channel): enables, IBA; IEA; ISO
- Scn7a (sodium voltage-gated channel alpha subunit 7): enables, TAS PMID:1379737; ISS; IBA; IEA; 1 more
- Scnn1a (sodium channel epithelial 1 subunit alpha): contributes to, IDA PMID:20007351; ISO | enables, IDA PMID:26394093; IEA; ISO
- Scnn1b (sodium channel epithelial 1 subunit beta): contributes to, IDA PMID:20007351; ISO | enables, IEA; ISO
- Scnn1g (sodium channel epithelial 1 subunit gamma): contributes to, IDA PMID:20007351; ISO | enables, IEA; ISO

Genes annotated directly: enables, IEA; ISO (7):
Asic5, Kcnk3, Kcnk9, Mcoln3, Slc4a11, Trpm5, Trpv3

Genes annotated directly: enables, IEA (4):
- Asic1 (acid sensing ion channel subunit 1)
- Asic2 (acid sensing ion channel subunit 2)
- Asic3 (acid sensing ion channel subunit 3)
- Asic4 (acid sensing ion channel subunit family member 4)

Further genes annotated to more specific terms (30):
Cacna1g, Cacna1h, Cacna1i, Gria2, Grik1, Grik2, Grik3, Grik4, Grik5, Grin1, Hcn1, Hcn2, Hcn3, Hcn4, Nalcn, Scn10a, Scn11a, Scn1a, Scn2a, Scn2b, Scn3a, Scn3b, Scn4a, Scn4b, Scn5a,
Scn8a, Scn9a, Tmem43, Tpcn1, Tpcn2
